MTCL2 (Homo sapiens): relations recorded in MSigDB transcription factor motif sets

MTCL2 has its expression controlled by CRX; ETS2; MEIS1; SMAD3; SMAD4; SOX5; SRY.